# glycogen phosphorylase activity

Organism: Mus musculus
Source: Gene Ontology annotations
Aspect: molecular function
Evidence codes: IBA biological aspect of ancestor; IDA direct assay; IEA electronic annotation; IMP mutant phenotype; ISO sequence orthology

Catalysis of the reaction: glycogen + phosphate = maltodextrin + alpha-D-glucose 1-phosphate.

Genes annotated directly (3):
- Pygb (brain glycogen phosphorylase): enables, IDA (part of glycogen catabolic process) PMID:32446205; IEA; IBA; ISO
- Pygl (liver glycogen phosphorylase): enables, IDA PMID:34673295; IDA PMID:11960689; IEA; ISO; 1 more
- Pygm (muscle glycogen phosphorylase): enables, IDA (occurs in skeletal muscle tissue) PMID:11785984; IDA PMID:15282316; IDA PMID:17689562; IMP (occurs in myotube) PMID:17689562; 4 more

Identifier: GO:0008184
Parent terms: is a 1,4-alpha-oligoglucan phosphorylase activity
